# sitosterolemia 2

Organism: Caenorhabditis elegans
Source: Alliance of Genome Resources disease annotations
Evidence codes: IEA electronic annotation

A sitosterolemia that has material basis in homozygous or compound heterozygous mutation in the ABCG5 gene on chromosome 2p21.

Associated genes (1):
- abch-1 (ABC transporter domain-containing protein): implicated via orthology, IEA based on ABCG5 (Hsa)

Identifier: DOID:0060983
Synonyms: ABCG5-related condition; STSL2
Parent terms: is a sitosterolemia
